# Ldhd

Organism: Mus musculus
Source: miEAA, NPInter mature

microRNAs (43):
mmu-miR-22-3p mmu-miR-143-3p mmu-miR-93-5p mmu-miR-106b-5p mmu-miR-295-3p mmu-miR-6419 mmu-miR-195a-5p mmu-miR-15b-5p mmu-miR-302c-3p mmu-miR-16-5p mmu-miR-302d-3p mmu-miR-302b-3p mmu-miR-1907 mmu-miR-103-3p mmu-miR-5624-3p mmu-miR-294-3p mmu-miR-330-5p mmu-miR-497a-5p mmu-miR-322-5p mmu-miR-6353 mmu-miR-362-5p mmu-miR-6383 mmu-miR-6240 mmu-miR-708-5p mmu-miR-6342
mmu-miR-6540-5p mmu-miR-539-3p mmu-miR-882 mmu-miR-15a-5p mmu-miR-291a-3p mmu-miR-199b-5p mmu-miR-107-3p mmu-miR-7229-5p mmu-miR-381-3p mmu-miR-503-5p mmu-miR-210-3p mmu-miR-346-5p mmu-miR-147-3p mmu-miR-28a-5p mmu-miR-199a-5p mmu-miR-411-3p mmu-miR-340-5p mmu-miR-665-3p
